Organism: Homo sapiens
Source: Enrichr library PFOCR Pathways 2023
Set type: genes read from a pathway figure of a published paper
Resource: https://pfocr.wikipathways.org/

Genes (9):
CD4 ITK LAT LCK MTOR PLCG1 RAG1 RAG2 SRC

Gene list: PMC261890 F8
Study: PMC261890
